# decreased length of hindlimb

Organism: Xenopus tropicalis
Source: Xenbase phenotype annotations

Decreased length or shortening of the hindlimb.

Genes whose perturbation gives this phenotype (4):
- ift172 (intraflagellar transport 172): CRISPR PMID:34548398
- ift70a (intraflagellar transport 70a): CRISPR PMID:34548398
- ift80 (intraflagellar transport 80): CRISPR PMID:34548398
- thra (thyroid hormone receptor alpha): TALEN PMID:29126198

Identifier: XPO:0103570
Synonyms: short hindlimb
